interleukin-2 receptor binding
Sus scrofa, Gene Ontology annotations

Binding to an interleukin-2 receptor.

Identifier: GO:0005134
Parent terms: is a cytokine receptor binding; is a growth factor receptor binding
Aspect: molecular function
Evidence codes: IBA biological aspect of ancestor; IEA electronic annotation

Genes annotated directly (4):
- IL2 (interleukin 2): enables, IEA; IBA
- IL21 (interleukin 21): enables, IEA
- GATA3 (GATA binding protein 3): enables, IEA
- TIMM50 (translocase of inner mitochondrial membrane 50): enables, IEA
